GO term: peroxisome fission
Species: Drosophila melanogaster
Database: Gene Ontology annotations
Description: The division of a mature peroxisome within a cell to form two or more separate peroxisome compartments.
Identifier: GO:0016559
Synonyms: peroxisome division; peroxisome proliferation
Parent terms: is a organelle fission; part of peroxisome organization
Aspect: biological process
Evidence codes: IBA biological aspect of ancestor; IEA electronic annotation; IMP mutant phenotype; ISS sequence or structural similarity

Genes annotated directly (7):
- Tango11 (Transport and Golgi organization 11): involved in, ISS
- Pex11c (Peroxin 11c): involved in, IEA; IBA
- Opa1 (Optic atrophy 1): involved in, IBA
- Drp1 (Dynamin related protein 1): involved in, IBA
- Fis1 (Fission, mitochondrial 1): involved in, IBA
- CG33474 (uncharacterized protein): involved in, IMP PMID:38649521; IEA; IBA
- Pex11ab (Peroxin 11a/b): involved in, IEA; IBA
